GO term: antigen processing and presentation following phagocytosis
Species: Canis lupus familiaris
Database: Gene Ontology annotations
Description: Antigen processing and presentation which is initiated by uptake of antigen via phagocytosis.
Identifier: GO:0002747
Parent terms: is a antigen processing and presentation
Aspect: biological process
Evidence codes: IEA electronic annotation

Genes annotated directly (1):
- ARL8B (ADP ribosylation factor like GTPase 8B): involved in, IEA
